Organism: Homo sapiens
Source: Enrichr library Rare Diseases AutoRIF ARCHS4 Predictions
Set type: genes associated with a disease
Resource: https://amp.pharm.mssm.edu/geneshot/

Genes (200):
CREG1, TPRA1, PNPLA6, YKT6, ANO6, MMP9, WDR1, FTH1, CAPZB, APH1A, NINJ1, NIBAN2, RAB35, CD68, PSAP, TBC1D2, EPOP, LAMP1, APLP2, TTYH3, RAB5C, CD163, ZDHHC5, CCR5, TPD52L2,
CCRL2, EHD4, PXDC1, TNIP1, FOSL2, CALR, DRAM1, NAGLU, GRINA, CYP1B1, TFE3, GPR84, C1QC, MYO9B, VSIG4, ARHGAP31, TMBIM1, EHD1, ABCC1, SQSTM1, SH3PXD2B, SLC16A3, TRIP10, CXCL3, SRC,
GNS, CD81, PLD3, VAC14, SPHK1, CTSB, OSGIN1, PPIF, LASP1, NR1H3, CXCL8, ACTN1, ABHD12, METRNL, GRN, ENG, TAOK2, ARL8A, SLC2A6, KLF16, UBTD1, CEBPB, CYFIP1, SLC39A13, SEC61A1,
CRTAP, CLEC5A, ACP5, PLCB3, FTL, SCAF1, CTNNA1, SZRD1, MGLL, GALNT2, CHMP4B, IER3, CTSD, IFNGR2, PIM3, MAN2B1, TMEM63B, GNAI2, PI4K2A, TICAM1, USP12, IRAK2, FCGRT, FLII, TMEM51,
VPS37C, MMP19, OGFR, SQOR, RAB20, SPSB1, ACP2, SOCS3, MGAT1, RAB7B, PVR, PLEKHO2, CAPG, LGMN, CTSZ, OLFML2B, FLVCR2, TOM1, NUCB1, MAFG, RNASE1, NFKB2, LILRB4, SNX9, PPARD,
SIGLEC1, ISY1-RAB43, CD276, NACC1, FURIN, SLC4A2, SLC39A7, ANXA5, IL1B, MMP14, NFE2L1, ADAM9, HMOX1, PFKFB3, GRAMD1A, ABCD1, PLAUR, LHFPL2, NECTIN2, TSPAN4, SRXN1, AMPD3, CSF1, IL1RN, BCL3,
INSIG1, SIRPA, MOB3C, PLXND1, INF2, CAPNS1, GAA, CTSL, MYO1E, LRP1, MAPKAPK2, C1QA, GANAB, ARHGEF11, HEXB, AKT1S1, PKM, SDF4, RNH1, EMILIN2, CHPF2, NDST1, NPC2, SBNO2, MGAT4B,
PLEKHM2, CDC42BPB, STAB1, GNA12, FAM20C, ATP13A3, LMNA, CLPTM1, ZC3H12A, CENPB, RHOC, ICAM1, PDGFB, CTSA, RRAS, SURF4, TPM4, DNASE1L1, B4GALT5, GM2A, TNS3, MSC, ITGB5, SLC15A3, STEAP3

Gene list: 5-Nucleotidase syndrome
